positive regulation of protein ubiquitination
Homo sapiens, Harmonizome dataset GO Biological Process Annotations 2023

Any process that activates or increases the frequency, rate or extent of the addition of ubiquitin groups to a protein. (Gene Ontology, GO_0031398)

Link: http://amigo.geneontology.org/amigo/term/GO_0031398
Set type: biological process
Association: gene-biological process associations from curated gene annotations
Measurement: association by literature curation

Genes (85):
- GSK3A (glycogen synthase kinase 3 alpha)
- BCL10 (BCL10 immune signaling adaptor)
- PAXIP1 (PAX interacting protein 1)
- FBXO33 (F-box protein 33)
- MALT1 (MALT1 paracaspase)
- ANGPT1 (angiopoietin 1)
- PHF23 (PHD finger protein 23)
- DCUN1D4 (defective in cullin neddylation 1 domain containing 4)
- SPRTN (SprT-like N-terminal domain)
- NDFIP2 (Nedd4 family interacting protein 2)
- UBE2N (ubiquitin conjugating enzyme E2 N)
- CRY1 (cryptochrome circadian regulator 1)
- ARRDC3 (arrestin domain containing 3)
- RPS2 (ribosomal protein S2)
- BIRC3 (baculoviral IAP repeat containing 3)
- NSMCE3 (NSE3 component of SMC5/6 complex)
- SMAD7 (SMAD family member 7)
- CUL3 (cullin 3)
- INAVA (innate immunity activator)
- STUB1 (STIP1 homology and U-box containing protein 1)
- LAPTM5 (lysosomal protein transmembrane 5)
- PINK1 (PTEN induced kinase 1)
- FANCI (FA complementation group I)
- CENPX (centromere protein X)
- DCUN1D2 (defective in cullin neddylation 1 domain containing 2)
- DERL1 (derlin 1)
- XIAP (X-linked inhibitor of apoptosis)
- ARRDC4 (arrestin domain containing 4)
- HSPBP1 (HSPA (Hsp70) binding protein 1)
- UBQLN1 (ubiquilin 1)
- PEF1 (penta-EF-hand domain containing 1)
- MAGEA2 (MAGE family member A2)
- PIN1 (peptidylprolyl cis/trans isomerase, NIMA-interacting 1)
- SEPTIN4 (septin 4)
- PSMD10 (proteasome 26S subunit, non-ATPase 10)
- UBE3A (ubiquitin protein ligase E3A)
- BIRC8 (baculoviral IAP repeat containing 8)
- FANCM (FA complementation group M)
- SUMO1 (small ubiquitin like modifier 1)
- PDCD6 (programmed cell death 6)
- MTA1 (metastasis associated 1)
- RBX1 (ring-box 1)
- DCUN1D5 (defective in cullin neddylation 1 domain containing 5)
- UBE2L3 (ubiquitin conjugating enzyme E2 L3)
- TSPYL5 (TSPY like 5)
- MAGEC2 (MAGE family member C2)
- GSK3B (glycogen synthase kinase 3 beta)
- AXIN1 (axin 1)
- CENPS (centromere protein S)
- FKBP1A (FKBP prolyl isomerase 1A)
- TRIB3 (tribbles pseudokinase 3)
- CDK5RAP3 (CDK5 regulatory subunit associated protein 3)
- RIPK2 (receptor interacting serine/threonine kinase 2)
- BMI1 (BMI1 proto-oncogene, polycomb ring finger)
- PRICKLE1 (prickle planar cell polarity protein 1)
- KDM1A (lysine demethylase 1A)
- HDAC3 (histone deacetylase 3)
- AMER1 (APC membrane recruitment protein 1)
- FAM107A (family with sequence similarity 107 member A)
- LRRK2 (leucine rich repeat kinase 2)
- BIRC7 (baculoviral IAP repeat containing 7)
- BIRC2 (baculoviral IAP repeat containing 2)
- COMMD1 (copper metabolism domain containing 1)
- UBE2D1 (ubiquitin conjugating enzyme E2 D1)
- DCUN1D1 (defective in cullin neddylation 1 domain containing 1)
- TRAF6 (TNF receptor associated factor 6)
- WFS1 (wolframin ER transmembrane glycoprotein)
- PTTG1IP (PTTG1 interacting protein)
- UBB (ubiquitin B)
- BRCA1 (BRCA1 DNA repair associated)
- TOPORS (TOP1 binding arginine/serine rich protein, E3 ubiquitin ligase)
- KLHL40 (kelch like family member 40)
- NDFIP1 (Nedd4 family interacting protein 1)
- CAV1 (caveolin 1)
- FBXO4 (F-box protein 4)
- DCUN1D3 (defective in cullin neddylation 1 domain containing 3)
- TBC1D7 (TBC1 domain family member 7)
- FBXW7 (F-box and WD repeat domain containing 7)
- SPSB4 (splA/ryanodine receptor domain and SOCS box containing 4)
- MARCHF7 (membrane associated ring-CH-type finger 7)
- MYCBP2 (MYC binding protein 2)
- PLK1 (polo like kinase 1)
- RCHY1 (ring finger and CHY zinc finger domain containing 1)
- HUWE1 (HECT, UBA and WWE domain containing E3 ubiquitin protein ligase 1)
- SPHK1 (sphingosine kinase 1)
